Organism: Bos taurus
Source: Gene Ontology annotations
Aspect: biological process
Evidence codes: IBA biological aspect of ancestor; IEA electronic annotation

Genes annotated directly (1):
- CRISPLD2 (cysteine rich secretory protein LCCL domain containing 2): involved in, IBA

Genes annotated directly: involved in, IEA (6):
EP300, NIPBL, PRICKLE1, RAB3GAP1, STRA6, TGFB1

GO term: face morphogenesis
The process in which the anatomical structures of the face are generated and organized. The face is the ventral division of the head.
Identifier: GO:0060325
Parent terms: is a anatomical structure morphogenesis; part of head morphogenesis; part of face development
